Gene set: Weight Gain
Species: Homo sapiens
Database: Harmonizome dataset HuGE Navigator Gene-Phenotype Associations
Set type: phenotype
Association: gene-phenotype associations by automated GWAS curation
Measurement: genetic association by text-mining

Genes (257):
PRKAA2 SERPINE1 HTRA1 CREB1 TNFRSF1A FASN GRM7 PTGR3 DDC GRM6 IGF2 CHRM5 ACLY COMT TPH1 AGRP PPP3R1 TFAP2B LPIN1 GRIN1 GRIN2C CACNG2 CDKN2B BRCA2 TCF7L2
PRKAA1 CNTF HRH2 ADRA1A NRXN3 TNFRSF11A CLOCK CHRM2 CHRNA3 CYP3A5 WFS1 HTR2A SRC SLC6A4 SH2B1 POC5 GAD2 PNPLA3 ADCY9 GRM2 DRD1 GRIA3 ADCY8 NR3C1 UCP2
SOD2 NPY ADRA2B HTR2C CHRNA9 NTRK2 TNKS HDC ACE CHRNB4 LPL POMC IDE ADRA2C TNFRSF1B CAMK2B JAZF1 ANGPTL4 HTR4 INS HTR1F SEC16B GRM5 KCNQ1 CHAT
ANKK1 FABP1 GNB3 PPP3R2 RIMS1 DRD2 SLC17A6 PRKAB1 PMCH SLC1A6 GLUL CHRNA10 ACHE FAIM2 PPP1R1B HTR5A HRH1 ABCB11 CHRM3 CHRNB2 SLC17A7 HTR2B RELN CHRNA5 ADRB1
GLS GNPDA2 MTHFR CHRNA4 NDUFS1 BDNF CADM2 PRKAG2 GLUD1 G6PC2 SLC1A3 SLC18A2 CHRM4 HHEX GRM3 MSRA PRKAG3 HTR1B GSK3B GLUD2 MAOB PRKAB2 SNAP25 GRIA2 SREBF2
CNR1 TNF KCTD15 GHRL MLXIPL TCF20 SOD1 GRM1 FABP3 HTR3A LYPLAL1 ESR1 ZDHHC8 UCP1 NPC1 ADIPOR1 THADA CYP1A2 SLC30A8 APOE HTR1E CYP3A43 TPH2 GRIN2B ADRB2
ADRB3 SYT11 GRIN3B CCK HLA-DRB1 GSK3A ABCB1 LEP PRKAG1 LMOD1 AKT3 CARTPT GRIN2A IL6 PPARD TNNI3 GRM8 SLC6A3 FTO CDKN2A LMOD3 NOTCH4 PTER IL6R KCNJ11
PCK2 CAMK2A DBH DRD3 CHRNA2 PLIN1 CDKAL1 LIPF CHRNA7 PRKD1 HRH4 CREBBP FAAH CCL2 SLC1A2 NEGR1 GAD1 SLC1A1 HTR7 SLC18A1 NOTCH2 IGF1 MAF INSIG2 TH
COX18 PPARGC1A CHRNB3 CRP DRD5 GRIK3 PPARG GRIA4 INSIG1 ADAMTS9 MAOA ADRA2A SYT4 TBC1D1 GRM4 HRH3 CCKBR CDC123 HTR1D MC4R CCKAR ADORA2A ADCY1 BRCA1 RGS9
GRIA1 SULT4A1 TMEM18 SREBF1 LEPR AR HTR6 CYP2D6 ETV5 ALOX5AP PLAUR ADCY2 ADIPOQ DRD4 PYY BCHE HTR3B GRIN3A SCAP SDCCAG8 HTR1A GRIN2D HNMT MTCH2 TUB
TSPAN8 PRNP DAO IGF2BP2 HLA-DQB1 CHRM1 CHRNA6
